Organism: Mus musculus
Source: Alliance of Genome Resources curated wild-type expression
Aspect: anatomical structure

Genes expressed here (60):
- Rnf187 (ring finger protein 187): (TS25, RNA in situ) PMID:21905163; (TS25, RNA in situ)
- Aldh1a3 (aldehyde dehydrogenase family 1, subfamily A3): (TS25, RNA in situ) PMID:18393306; (TS27, RNA in situ) PMID:18393306
- Aicda (activation-induced cytidine deaminase): (TS28, RNA in situ) PMID:23920106; (TS25, RNA in situ) PMID:23920106
- Hs6st1 (heparan sulfate 6-O-sulfotransferase 1): (TS27, RNA in situ) PMID:23074159
- Aldh1a1 (aldehyde dehydrogenase family 1, subfamily A1): (TS27, RNA in situ) PMID:18393306; (TS25, RNA in situ) PMID:18393306
- Etv1 (ets variant 1): (TS25, RNA in situ) PMID:21905163; (TS25, RNA in situ)
- Aldh1a2 (aldehyde dehydrogenase family 1, subfamily A2): (TS25, RNA in situ) PMID:18393306; (TS27, RNA in situ) PMID:18393306
- Wnt5a (WNT family member 5A): (TS28, RNA in situ); (TS25, RNA in situ)
- Acta2 (actin alpha 2, smooth muscle, aorta): (TS25, RNA in situ) PMID:21905163; (TS25, RNA in situ)
- Tet3 (tet methylcytosine dioxygenase 3): (TS25, RNA in situ) PMID:23920106
- Snai2 (snail family zinc finger 2): (TS25, RNA in situ) PMID:21905163; (TS25, RNA in situ)
- Wnt4 (WNT family member 4): (TS28, RNA in situ)
- Foxf1 (forkhead box F1): (TS25, RNA in situ) PMID:21905163; (TS25, RNA in situ)
- Lef1 (lymphoid enhancer binding factor 1): (TS25, RNA in situ) PMID:21905163; (TS28, RNA in situ)
- Pdgfrb (platelet derived growth factor receptor, beta polypeptide): (TS25, RNA in situ) PMID:21905163; (TS25, RNA in situ)
- Sulf1 (sulfatase 1): (TS26, RNA in situ) PMID:23074159; (TS24, RNA in situ) PMID:23074159; 1 more
- Wnt5b (WNT family member 5B): (TS28, RNA in situ) PMID:21936019; (TS28, RNA in situ)
- Itga4 (integrin alpha 4): (TS25, RNA in situ)
- Tgfb1 (transforming growth factor, beta 1): (TS27, immunohistochemistry) PMID:8119140
- Wnt6 (WNT family member 6): (TS28, RNA in situ)
- Mbd4 (methyl-CpG binding domain protein 4): (TS25, RNA in situ) PMID:23920106
- Rspo3 (R-spondin 3): (TS28, RNA in situ)
- Wif1 (Wnt inhibitory factor 1): (TS25, RNA in situ)
- Dnmt1 (DNA methyltransferase 1): (TS27, RNA in situ); (TS24, RNA in situ); 3 more
- Tet2 (tet methylcytosine dioxygenase 2): (TS28, RNA in situ) PMID:23920106; (TS25, RNA in situ) PMID:23920106
- Chd2 (chromodomain helicase DNA binding protein 2): (TS28, RNA in situ) PMID:23920106
- Srd5a2 (steroid 5 alpha-reductase 2): (TS25, RNA in situ) PMID:21936019; (TS25, RNA in situ); 6 more
- Mlh1 (mutL homolog 1): (TS28, RNA in situ) PMID:23920106; (TS25, RNA in situ) PMID:23920106
- Rdh10 (retinol dehydrogenase 10 (all-trans)): (TS24, RNA in situ) PMID:17849458
- Zeb2 (zinc finger E-box binding homeobox 2): (TS25, RNA in situ) PMID:21905163; (TS25, RNA in situ)
- Axin2 (axin 2): (TS25, RNA in situ); (TS28, RNA in situ)
- Bmi1 (Bmi1 proto-oncogene, polycomb ring finger): (TS25, RNA in situ) PMID:21905163; (TS25, RNA in situ)
- Ilf3 (interleukin enhancer binding factor 3): (TS25, RNA in situ) PMID:21905163; (TS25, RNA in situ)
- Fzd7 (frizzled class receptor 7): (TS25, RNA in situ)
- Frzb (frizzled-related protein): (TS25, RNA in situ) PMID:21905163; (TS25, RNA in situ)
- Msh2 (mutS homolog 2): (TS28, RNA in situ) PMID:23920106
- Wnt2b (wingless-type MMTV integration siteWNT): (TS28, RNA in situ); (TS28, RNA in situ) PMID:21936019
- Apobec2 (apolipoprotein B mRNA editing enzyme, catalytic polypeptide 2): (TS28, RNA in situ) PMID:23920106
- Twist2 (twist basic helix-loop-helix transcription factor 2): (TS25, RNA in situ); (TS25, RNA in situ) PMID:21905163; 1 more
- Smug1 (single-strand selective monofunctional uracil DNA glycosylase): (TS28, RNA in situ) PMID:23920106
- Dnmt3a (DNA methyltransferase 3A): (TS27, RNA in situ); (TS26, RNA in situ); 4 more
- Apobec3 (apolipoprotein B mRNA editing enzyme, catalytic polypeptide 3): (TS25, RNA in situ) PMID:23920106
- Dnmt3b (DNA methyltransferase 3B): (TS28, RNA in situ) PMID:23920106; (TS25, RNA in situ) PMID:23920106; 1 more
- Gata2 (GATA binding protein 2): (TS25, RNA in situ) PMID:21905163; (TS25, RNA in situ)
- Actg2 (actin, gamma 2, smooth muscle, enteric): (TS25, RNA in situ)
- Hdac1 (histone deacetylase 1): (TS25, RNA in situ) PMID:26283270; (TS28, RNA in situ) PMID:26283270
- Tet1 (tet methylcytosine dioxygenase 1): (TS25, RNA in situ) PMID:23920106; (TS28, RNA in situ) PMID:23920106
- Pms2 (PMS1 homolog2, mismatch repair system component): (TS25, RNA in situ) PMID:23920106; (TS28, RNA in situ) PMID:23920106
- Snai1 (snail family zinc finger 1): (TS25, RNA in situ); (TS25, RNA in situ) PMID:21905163
- Tdg (thymine DNA glycosylase): (TS25, RNA in situ) PMID:23920106; (TS28, RNA in situ) PMID:23920106
- Kdm1a (lysine (K)-specific demethylase 1A): (TS28, RNA in situ); (TS26, RNA in situ); 3 more
- Wnt9a (WNT family member 9A): (TS28, RNA in situ); (TS25, RNA in situ)
- Igfbp6 (insulin-like growth factor binding protein 6): (TS27, immunohistochemistry) PMID:15906375
- Wnt2 (WNT family member 2): (TS25, RNA in situ) PMID:21936019; (TS25, RNA in situ); 1 more
- Ddr2 (discoidin domain receptor family, member 2): (TS25, RNA in situ); (TS25, RNA in situ) PMID:21905163
- Wnt3a (WNT family member 3A): (TS25, RNA in situ)
- Ror1 (receptor tyrosine kinase-like orphan receptor 1): (TS25, RNA in situ)
- Pelo (pelota mRNA surveillance and ribosome rescue factor): (TS25, RNA in situ); (TS25, RNA in situ) PMID:21905163
- Wt1 (WT1 transcription factor): (TS25, RNA in situ) PMID:21905163; (TS25, RNA in situ)
- Rspo4 (R-spondin 4): (TS25, RNA in situ)

Structure: peri-prostatic mesenchyme
Identifier: EMAPA:32281
Parent terms: is a male reproductive system mesenchyme; part of prostate gland; part of prostate bud
